Compound: AJMALICINE
Species: Homo sapiens
Database: DGIdb

Targets (12):
- ADRA1A (adrenoceptor alpha 1A): inhibitor; ChEMBL
- CYP2C9 (cytochrome P450 family 2 subfamily C member 9): DTC
- CYP1A2 (cytochrome P450 family 1 subfamily A member 2): DTC
- KDM4E (lysine demethylase 4E): DTC
- ADRA2C (adrenoceptor alpha 2C): inhibitor; ChEMBL
- ADRA2A (adrenoceptor alpha 2A): inhibitor; ChEMBL
- ADRA2B (adrenoceptor alpha 2B): inhibitor; ChEMBL
- ADRA1D (adrenoceptor alpha 1D): inhibitor; ChEMBL
- ADRA1B (adrenoceptor alpha 1B): inhibitor; ChEMBL
- CYP2D6 (cytochrome P450 family 2 subfamily D member 6 (gene/pseudogene)): inhibitor; DTC, GuideToPharmacology
- ADRB1 (adrenoceptor beta 1): TTD
- CYP3A4 (cytochrome P450 family 3 subfamily A member 4): DTC
